ATP-dependent chromatin remodeler activity (GO:0140658)
Homo sapiens, miEAA, GO Annotations indirect mature

microRNAs (288):
hsa-let-7a-2-3p, hsa-let-7a-5p, hsa-let-7b-5p, hsa-let-7c-3p, hsa-let-7c-5p, hsa-let-7d-5p, hsa-let-7e-5p, hsa-let-7f-5p, hsa-let-7g-3p, hsa-let-7g-5p, hsa-let-7i-5p, hsa-miR-1-3p, hsa-miR-100-5p, hsa-miR-101-3p, hsa-miR-103a-3p, hsa-miR-107, hsa-miR-1193, hsa-miR-1226-3p, hsa-miR-1229-3p, hsa-miR-1246, hsa-miR-1251-3p, hsa-miR-1253, hsa-miR-1256, hsa-miR-125a-3p, hsa-miR-126-5p,
hsa-miR-1262, hsa-miR-1270, hsa-miR-1277-5p, hsa-miR-1296-5p, hsa-miR-130b-5p, hsa-miR-1322, hsa-miR-1343-3p, hsa-miR-139-5p, hsa-miR-144-3p, hsa-miR-1470, hsa-miR-148b-3p, hsa-miR-151a-3p, hsa-miR-151a-5p, hsa-miR-155-5p, hsa-miR-15a-5p, hsa-miR-16-5p, hsa-miR-17-5p, hsa-miR-186-5p, hsa-miR-190a-3p, hsa-miR-1913, hsa-miR-192-5p, hsa-miR-193b-3p, hsa-miR-194-5p, hsa-miR-196a-5p, hsa-miR-196b-5p,
hsa-miR-197-3p, hsa-miR-204-3p, hsa-miR-204-5p, hsa-miR-205-3p, hsa-miR-21-5p, hsa-miR-210-5p, hsa-miR-211-5p, hsa-miR-215-5p, hsa-miR-218-5p, hsa-miR-219a-5p, hsa-miR-222-3p, hsa-miR-2355-3p, hsa-miR-23a-5p, hsa-miR-23b-5p, hsa-miR-24-3p, hsa-miR-25-3p, hsa-miR-26a-5p, hsa-miR-29b-2-5p, hsa-miR-29b-3p, hsa-miR-302a-3p, hsa-miR-302b-3p, hsa-miR-302c-3p, hsa-miR-302d-3p, hsa-miR-302e, hsa-miR-3065-5p,
hsa-miR-30a-5p, hsa-miR-30b-5p, hsa-miR-30c-5p, hsa-miR-30d-5p, hsa-miR-30e-5p, hsa-miR-3125, hsa-miR-3129-3p, hsa-miR-3133, hsa-miR-3140-3p, hsa-miR-3153, hsa-miR-3160-3p, hsa-miR-3173-3p, hsa-miR-3194-5p, hsa-miR-32-5p, hsa-miR-320a-3p, hsa-miR-324-3p, hsa-miR-329-5p, hsa-miR-335-5p, hsa-miR-338-5p, hsa-miR-342-5p, hsa-miR-34a-5p, hsa-miR-3606-3p, hsa-miR-361-3p, hsa-miR-3611, hsa-miR-3613-3p,
hsa-miR-3614-5p, hsa-miR-362-5p, hsa-miR-363-3p, hsa-miR-363-5p, hsa-miR-365a-3p, hsa-miR-365b-3p, hsa-miR-3665, hsa-miR-3667-5p, hsa-miR-367-3p, hsa-miR-3689d, hsa-miR-3692-3p, hsa-miR-3692-5p, hsa-miR-370-5p, hsa-miR-372-3p, hsa-miR-373-3p, hsa-miR-378a-5p, hsa-miR-3916, hsa-miR-3927-3p, hsa-miR-3934-3p, hsa-miR-3936, hsa-miR-3978, hsa-miR-423-5p, hsa-miR-424-5p, hsa-miR-4271, hsa-miR-4311,
hsa-miR-4436b-5p, hsa-miR-4443, hsa-miR-4446-5p, hsa-miR-4450, hsa-miR-4455, hsa-miR-4458, hsa-miR-4463, hsa-miR-4464, hsa-miR-4469, hsa-miR-4477a, hsa-miR-4480, hsa-miR-4487, hsa-miR-4500, hsa-miR-4503, hsa-miR-450a-5p, hsa-miR-4511, hsa-miR-451b, hsa-miR-454-3p, hsa-miR-4646-3p, hsa-miR-4646-5p, hsa-miR-4650-3p, hsa-miR-4651, hsa-miR-4667-3p, hsa-miR-4667-5p, hsa-miR-4668-5p,
hsa-miR-4679, hsa-miR-4683, hsa-miR-4688, hsa-miR-4691-3p, hsa-miR-4700-3p, hsa-miR-4700-5p, hsa-miR-4701-3p, hsa-miR-4729, hsa-miR-4731-5p, hsa-miR-4748, hsa-miR-4749-3p, hsa-miR-4755-5p, hsa-miR-4774-5p, hsa-miR-4782-3p, hsa-miR-4793-3p, hsa-miR-483-3p, hsa-miR-484, hsa-miR-486-3p, hsa-miR-491-3p, hsa-miR-491-5p, hsa-miR-493-5p, hsa-miR-497-3p, hsa-miR-5002-5p, hsa-miR-5006-3p, hsa-miR-500a-3p,
hsa-miR-500b-5p, hsa-miR-501-5p, hsa-miR-5011-5p, hsa-miR-508-5p, hsa-miR-513a-3p, hsa-miR-513c-3p, hsa-miR-5186, hsa-miR-5187-5p, hsa-miR-5189-3p, hsa-miR-520a-3p, hsa-miR-520b-3p, hsa-miR-520c-3p, hsa-miR-520d-3p, hsa-miR-520d-5p, hsa-miR-520e-3p, hsa-miR-520g-5p, hsa-miR-524-5p, hsa-miR-542-3p, hsa-miR-544a, hsa-miR-548a-3p, hsa-miR-548aa, hsa-miR-548ap-3p, hsa-miR-548ar-3p, hsa-miR-548as-3p, hsa-miR-548at-3p,
hsa-miR-548av-3p, hsa-miR-548av-5p, hsa-miR-548ay-3p, hsa-miR-548az-3p, hsa-miR-548e-3p, hsa-miR-548f-3p, hsa-miR-548k, hsa-miR-548n, hsa-miR-548t-3p, hsa-miR-548u, hsa-miR-558, hsa-miR-5583-5p, hsa-miR-5589-5p, hsa-miR-5680, hsa-miR-5681a, hsa-miR-5681b, hsa-miR-5692a, hsa-miR-5696, hsa-miR-570-3p, hsa-miR-579-3p, hsa-miR-606, hsa-miR-6069, hsa-miR-608, hsa-miR-6081, hsa-miR-609,
hsa-miR-6134, hsa-miR-615-3p, hsa-miR-620, hsa-miR-623, hsa-miR-6509-3p, hsa-miR-6512-3p, hsa-miR-6515-5p, hsa-miR-659-3p, hsa-miR-661, hsa-miR-664b-3p, hsa-miR-6716-5p, hsa-miR-6720-5p, hsa-miR-6733-5p, hsa-miR-6736-5p, hsa-miR-6739-5p, hsa-miR-6742-3p, hsa-miR-6743-5p, hsa-miR-6745, hsa-miR-6746-3p, hsa-miR-6766-3p, hsa-miR-6772-5p, hsa-miR-6776-5p, hsa-miR-6782-5p, hsa-miR-6783-3p, hsa-miR-6783-5p,
hsa-miR-6792-5p, hsa-miR-6795-3p, hsa-miR-6826-3p, hsa-miR-6831-5p, hsa-miR-6832-3p, hsa-miR-6849-3p, hsa-miR-6851-5p, hsa-miR-6857-5p, hsa-miR-6859-5p, hsa-miR-6880-5p, hsa-miR-6887-3p, hsa-miR-6890-3p, hsa-miR-6891-5p, hsa-miR-7161-5p, hsa-miR-744-5p, hsa-miR-759, hsa-miR-766-3p, hsa-miR-766-5p, hsa-miR-767-3p, hsa-miR-767-5p, hsa-miR-7703, hsa-miR-7847-3p, hsa-miR-7849-3p, hsa-miR-8054, hsa-miR-8070,
hsa-miR-8087, hsa-miR-8089, hsa-miR-873-3p, hsa-miR-877-3p, hsa-miR-877-5p, hsa-miR-890, hsa-miR-892c-5p, hsa-miR-9-5p, hsa-miR-92a-3p, hsa-miR-92b-3p, hsa-miR-98-5p, hsa-miR-99a-5p, hsa-miR-99b-5p
